# NONSYNDROMIC CLEFT LIP

Organism: Homo sapiens
Source: Enrichr library GWAS Catalog 2025
Set type: genes mapped to variants associated with a trait
Resource: https://www.ebi.ac.uk/gwas

Genes (16):
ALX1, ATP8A2, CPEB4, CTSO, DLK1, FGFR4, GRM5, IRF2, IRF6, LILRB2, MAFB, MYCN, NSD1, PDGFC, VAX1, ZFP36L1
